microRNA set: allantois development (GO:1905069)
Species: Homo sapiens
Database: miEAA, GO Annotations indirect mature

microRNAs (29):
hsa-miR-8089, hsa-miR-6890-3p, hsa-miR-22-3p, hsa-miR-8485, hsa-miR-326, hsa-miR-6740-5p, hsa-miR-1304-3p, hsa-miR-24-3p, hsa-miR-4700-5p, hsa-miR-7152-5p, hsa-miR-1-3p, hsa-miR-34a-5p, hsa-miR-4667-5p, hsa-miR-4772-3p, hsa-miR-1266-3p, hsa-miR-137-3p, hsa-let-7b-5p, hsa-miR-5003-5p, hsa-miR-637, hsa-miR-4284, hsa-miR-3170, hsa-miR-6855-5p, hsa-miR-342-3p, hsa-miR-7155-5p, hsa-miR-330-5p,
hsa-miR-193b-5p, hsa-miR-6505-5p, hsa-miR-542-3p, hsa-miR-3667-3p
